# HP_ABNORMALITY_OF_THE_PHALANGES_OF_THE_3RD_TOE

Organism: Homo sapiens
Source: MSigDB 2026.2.Hs, Human Phenotype Ontology

Abnormality of the phalanges of the 3rd toe

Members (5):
MAP3K20 HOXD13 EOGT TBX5 LMNA

Exact source: HP:0010330
